Organism: Homo sapiens
Source: Enrichr library Virus-Host PPI P-HIPSTer 2020
Set type: human proteins that interact, or are predicted to interact, with a virus or viral protein
Resource: http://phipster.org/

Genes (179):
ANKUB1, APP, AR, ARX, BAG6, BAZ2B, BBS4, BRCA1, BRPF1, C4BPA, CDC23, CDC27, CECR2, CENPA, CERS2, COQ7, DDI1, DDI2, DNAJC19, ELAVL1, EP300, ESR1, EVX1, EVX2, FAF1,
FGB, FGG, GGNBP1, GPSM2, H2BC1, H2BC11, H2BC12, H2BC12L, H2BC13, H2BC14, H2BC15, H2BC17, H2BC18, H2BC21, H2BC26, H2BC3, H2BC4, H2BC5, H2BC9, H3-4, H3-5, H3C1, H4C1, HERPUD1, HERPUD2,
HHEX, HMGB1, HMOX1, HMOX2, HMX3, HOMEZ, HOXA1, HOXB1, HOXB2, HOXB8, HOXC10, HSCB, HSPA4, IL22, IL24, IL26, IQUB, ISG15, KAT2A, LHX1, LHX6, LHX8, LONRF1, MAFG, MAX,
MEIS1, MEIS3, MEIS3P1, MEIS3P2, NEDD8, NKX2-2, NKX2-5, NKX2-6, NKX3-1, NKX6-1, NKX6-3, NR3C1, NUB1, OASL, OTX2, PBX1, PDX1, PGR, PMPCB, POU1F1, POU2F1, POU3F1, POU3F3, POU5F1, POU5F1B,
POU6F1, PROP1, PRRX1, PRRX2, PTPN3, RAD23A, RAD23B, RARA, RBCK1, RCOR1, RFC3, RHOXF2, RHOXF2B, RPS27A, RXRA, SDE2, SF3A1, SGTB, SHARPIN, SIX1, SIX2, SIX4, SMARCA4, SNX1, SUMO1,
SUMO2, SUMO3, TAF6, TBCB, TECRL, TERF1, TERF2, TLX3, TMTC3, TMTC4, TMUB1, TMUB2, TOMM70, TRIB3, TTC13, TTC16, TTC31, TTC32, TTC8, UBA52, UBB, UBC, UBD, UBFD1, UBL4B,
UBL5, UBL7, UBQLN1, UBQLN2, UBQLN3, UBQLN4, UBQLNL, UBTD1, UBTD2, UBTF, UHRF1, UHRF2, UNC45B, UQCRC1, USP11, USP48, UTY, VCPIP1, VSX2, WDTC1, YOD1, YWHAE, YWHAH, YWHAQ, ZFAND4,
ZFHX2, ZFHX4, ZHX3, ZNF24

Set: Cercopithecine betaherpesvirus 5 large tegument protein (gene: UL48)
